Organism: Homo sapiens
Source: Orphanet rare diseases and associated genes

Associated genes (1):
- KHK (ketohexokinase): disease-causing germline mutation(s), PMID:7833921 PMID:19237742

Disease: Essential fructosuria
Essential fructosuria is a rare autosomal recessive disorder of fructose metabolism caused by a deficiency of fructokinaseenzyme activity. It is characterized by elevated fructosemia and presence of fructosuria following ingestion of fructose and related sugars (sucrose, sorbitol). Essential fructosuria is clinically asymptomatic and harmless. Dietary restriction is not indicated.
Identifier: ORPHA:2056
Parent terms: is a Disorder of fructose metabolism
